Organism: Homo sapiens
Source: Harmonizome dataset CTD Gene-Disease Associations
Set type: disease
Association: gene-disease associations by manual literature curation
Measurement: association by literature curation

Genes (13):
TNF, IL6, CYP3A4, CXCL8, IL5, CASP3, IL4, MMP13, CCL2, ICAM1, ABCB1, IL1B, IL2

Gene list: Rosacea
Link: http://ctdbase.org/detail.go?type=disease&acc=MESH:D012393
